Organism: Homo sapiens
Source: Enrichr library lncHUB lncRNA Co-Expression
Set type: genes whose expression correlates most with the named gene across public RNA-seq samples
Resource: https://amp.pharm.mssm.edu/lnchub/

Genes (100):
- ABCA3 (ATP binding cassette subfamily A member 3)
- ADGRD1 (adhesion G protein-coupled receptor D1)
- ADGRF5 (adhesion G protein-coupled receptor F5)
- AHCYL2 (adenosylhomocysteinase like 2)
- ALDH3B1 (aldehyde dehydrogenase 3 family member B1)
- ATP11A (ATPase phospholipid transporting 11A)
- BTBD9 (BTB domain containing 9)
- C16orf89 (chromosome 16 open reading frame 89)
- C1orf116 (chromosome 1 open reading frame 116)
- CACNA2D2 (calcium voltage-gated channel auxiliary subunit alpha2delta 2)
- CAPN2 (calpain 2)
- CBR1 (carbonyl reductase 1)
- CCNJL (cyclin J like)
- CD55 (CD55 molecule (Cromer blood group))
- CDKL2 (cyclin dependent kinase like 2)
- CHMP1B (charged multivesicular body protein 1B)
- CIT (citron rho-interacting serine/threonine kinase)
- CLIC2 (CLIC family member 2)
- CLPTM1L (CLPTM1 like)
- CRLF1 (cytokine receptor like factor 1)
- CTSH (cathepsin H)
- CXCL17 (C-X-C motif chemokine ligand 17)
- DLC1 (DLC1 Rho GTPase activating protein)
- DRAM1 (DNA damage regulated autophagy modulator 1)
- EDEM1 (ER degradation enhancing alpha-mannosidase like protein 1)
- ESYT3 (extended synaptotagmin 3)
- FAM177A1 (family with sequence similarity 177 member A1)
- FAM184A (family with sequence similarity 184 member A)
- GGTLC1 (gamma-glutamyltransferase light chain 1)
- GRAMD2A (GRAM domain containing 2A)
- HMGB3 (high mobility group box 3)
- HOPX (HOP homeobox)
- ICAM1 (intercellular adhesion molecule 1)
- ICAM4 (intercellular adhesion molecule 4 (Landsteiner-Wiener blood group))
- KCNS3 (potassium voltage-gated channel modifier subfamily S member 3)
- LAMP3 (lysosome associated membrane protein 3)
- LGSN (lengsin, lens protein with glutamine synthetase domain)
- LIMCH1 (LIM and calponin homology domains 1)
- LMO7 (LIM domain 7)
- LPCAT1 (lysophosphatidylcholine acyltransferase 1)
- LTA4H (leukotriene A4 hydrolase)
- MALL (mal, T cell differentiation protein like)
- MBIP (MAP3K12 binding inhibitory protein 1)
- MRC1 (mannose receptor C-type 1)
- MTUS1 (microtubule associated scaffold protein 1)
- NAPSA (napsin A aspartic peptidase)
- NDNF (neuron derived neurotrophic factor)
- NEDD9 (neural precursor cell expressed, developmentally down-regulated 9)
- NINJ2 (ninjurin 2)
- NKX2-1 (NK2 homeobox 1)
- OSMR (oncostatin M receptor)
- PDE4D (phosphodiesterase 4D)
- PI4K2B (phosphatidylinositol 4-kinase type 2 beta)
- PIGA (phosphatidylinositol glycan anchor biosynthesis class A)
- PIP5KL1 (phosphatidylinositol-4-phosphate 5-kinase like 1)
- PLA2G4A (phospholipase A2 group IVA)
- PLS3 (plastin 3)
- POU6F2 (POU class 6 homeobox 2)
- RAPH1 (Ras association (RalGDS/AF-6) and pleckstrin homology domains 1)
- RHOBTB2 (Rho related BTB domain containing 2)
- RNASE1 (ribonuclease A family member 1, pancreatic)
- RNF145 (ring finger protein 145)
- ROS1 (ROS proto-oncogene 1, receptor tyrosine kinase)
- RPH3AL (rabphilin 3A like (without C2 domains))
- SCGB3A2 (secretoglobin family 3A member 2)
- SDR16C5 (short chain dehydrogenase/reductase family 16C member 5)
- SFTA2 (surfactant associated 2)
- SFTA3 (surfactant associated 3)
- SFTPA1 (surfactant protein A1)
- SFTPA2 (surfactant protein A2)
- SFTPB (surfactant protein B)
- SFTPD (surfactant protein D)
- SGMS2 (sphingomyelin synthase 2)
- SHE (Src homology 2 domain containing E)
- SLC16A14 (solute carrier family 16 member 14)
- SLC22A31 (solute carrier family 22 member 31)
- SLC26A9 (solute carrier family 26 member 9)
- SLC34A2 (solute carrier family 34 member 2)
- SMPDL3B (sphingomyelin phosphodiesterase acid like 3B)
- SNX30 (sorting nexin family member 30)
- SPTSSA (serine palmitoyltransferase small subunit A)
- SUSD2 (sushi domain containing 2)
- SYTL3 (synaptotagmin like 3)
- TACC2 (transforming acidic coiled-coil containing protein 2)
- TBX4 (T-box transcription factor 4)
- TBX5 (T-box transcription factor 5)
- TCIM (transcriptional and immune response regulator)
- TMEM125 (transmembrane protein 125)
- TMEM41B (transmembrane protein 41B)
- TRAM1 (translocation associated membrane protein 1)
- TREM1 (triggering receptor expressed on myeloid cells 1)
- TXNDC11 (thioredoxin domain containing 11)
- UNC13B (unc-13 homolog B)
- VEZT (vezatin, adherens junctions transmembrane protein)
- XAGE1A (X antigen family member 1A)
- XAGE1B (X antigen family member 1B)
- XKRX (XK related X-linked)
- ZDHHC16 (zDHHC palmitoyltransferase 16)
- ZNF710 (zinc finger protein 710)
- ZSCAN31 (zinc finger and SCAN domain containing 31)

Gene set: ADGRD1-AS1
